# glossopharyngeal preganglion

Organism: Mus musculus
Source: Alliance of Genome Resources curated wild-type expression
Aspect: anatomical structure

Genes expressed here (27):
- Amer3 (APC membrane recruitment 3): (TS15, RNA in situ) PMID:20503382
- Cdh6 (cadherin 6): (TS15, RNA in situ) PMID:16508307
- Celsr3 (cadherin, EGF LAG seven-pass G-type receptor 3): (TS15, RNA in situ) PMID:11677057
- Crabp1 (cellular retinoic acid binding protein I): (TS15, RNA in situ) PMID:11532923
- Cracd (capping protein inhibiting regulator of actin): (TS15, RNA in situ) PMID:31234534
- Daam1 (dishevelled associated activator of morphogenesis 1): (TS15, RNA in situ) PMID:15533824
- Dbh (dopamine beta hydroxylase): (TS15, RNA in situ) PMID:9539123
- Dll3 (delta like canonical Notch ligand 3): (TS15, RNA in situ) PMID:9272948
- Eya2 (EYA transcriptional coactivator and phosphatase 2): (TS15, knock-in reporter) PMID:33715274
- Gadd45a (growth arrest and DNA-damage-inducible 45 alpha): (TS15, RNA in situ) PMID:21843656
- Gadd45g (growth arrest and DNA-damage-inducible 45 gamma): (TS15, RNA in situ) PMID:21843656
- Hes6 (hairy and enhancer of split 6): (TS15, RNA in situ) PMID:10851137
- Nefm (neurofilament, medium polypeptide): (TS15, immunohistochemistry) PMID:9539123; (TS15, immunohistochemistry) PMID:16508307
- Neurod1 (neurogenic differentiation 1): (TS15, RNA in situ) PMID:9539123
- Neurod4 (neurogenic differentiation 4): (TS15, RNA in situ) PMID:9539123
- Neurog1 (neurogenin 1): (TS15, RNA in situ) PMID:9539123
- Neurog2 (neurogenin 2): (TS15, RNA in situ) PMID:16452098; (TS15, RNA in situ) PMID:16508307
- Nhlh1 (nescient helix loop helix 1): (TS15, RNA in situ) PMID:9539123
- P2rx3 (purinergic receptor P2X, ligand-gated ion channel, 3): (TS15, immunohistochemistry) PMID:12351197
- Phox2b (paired-like homeobox 2b): (TS15, immunohistochemistry) PMID:9539123; (TS15, RNA in situ) PMID:16508307
- Prox2 (prospero homeobox 2): (TS15, RNA in situ) PMID:16470382
- Ret (ret proto-oncogene): (TS15, RNA in situ) PMID:9539123
- Rhob (ras homolog family member B): (TS15, RNA in situ) PMID:10906464
- Sox10 (SRY (sex determining region Y)-box 10): (TS15, RNA in situ) PMID:11532923; (TS15, RNA in situ) PMID:17238154; 1 more
- Stmn2 (stathmin-like 2): (TS15, RNA in situ) PMID:9539123
- Trp53inp2 (transformation related protein 53 inducible nuclear protein 2): (TS15, RNA in situ) PMID:17238154
- Tubb3 (tubulin, beta 3 class III): (TS15, immunohistochemistry) PMID:8906497; (TS15, immunohistochemistry) PMID:9539123; 1 more

Identifier: EMAPA:16661
Parent terms: is a cranial preganglion
